GO term: metallocarboxypeptidase activity
Species: Bos taurus
Database: Gene Ontology annotations
Description: Catalysis of the hydrolysis of a single C-terminal amino acid residue from a polypeptide chain by a mechanism in which water acts as a nucleophile, one or two metal ions hold the water molecule in place, and charged amino acid side chains are ligands for the metal ions.
Identifier: GO:0004181
Parent terms: is a carboxypeptidase activity; is a metalloexopeptidase activity
Child terms with annotated genes: tubulin-tyrosine carboxypeptidase activity (1)
Aspect: molecular function
Evidence codes: EXP inferred from experiment; IBA biological aspect of ancestor; IEA electronic annotation; ISS sequence or structural similarity

Genes annotated directly (4):
- AGBL3 (AGBL carboxypeptidase 3): enables, IEA; ISS; IBA
- AGBL5 (AGBL carboxypeptidase 5): enables, IEA; ISS; IBA
- CPA1 (carboxypeptidase A1): enables, IEA; ISS; IBA
- CPB1 (carboxypeptidase B1): enables, EXP PMID:5344132; IEA; IBA

Genes annotated directly: enables, IEA; IBA (12):
- CPD (carboxypeptidase D)
- CPO (carboxypeptidase O)
- CPA4 (carboxypeptidase A4)
- CPZ (carboxypeptidase Z)
- CPA6 (carboxypeptidase A6)
- CPN1 (carboxypeptidase N subunit 1)
- AGBL2 (AGBL carboxypeptidase 2)
- CPB2 (carboxypeptidase B2)
- AGBL1 (AGBL carboxypeptidase 1)
- CPA3 (carboxypeptidase A3)
- CPE (carboxypeptidase E)
- CPA5 (carboxypeptidase A5)

Genes annotated directly: enables, IEA (14):
- A0AAA9S380
- ACE (angiotensin I converting enzyme)
- AGTPBP1 (ATP/GTP binding carboxypeptidase 1)
- CPM (carboxypeptidase M)
- CPXM1 (carboxypeptidase X, M14 family member 1)
- CPXM2 (carboxypeptidase X, M14 family member 2)
- FOLH1 (folate hydrolase 1)
- MATCAP1 (microtubule associated tyrosine carboxypeptidase 1)
- MME (membrane metalloendopeptidase)
- NAALAD2 (N-acetylated alpha-linked acidic dipeptidase 2)
- PRCP (prolylcarboxypeptidase)
- PREP (prolyl endopeptidase)
- VASH1 (vasohibin 1)
- VASH2 (vasohibin 2)

Shown not to apply (1):
- AEBP1 (AE binding protein 1): enables, IBA
